# posterior kidney

Organism: Danio rerio
Source: Alliance of Genome Resources curated wild-type expression
Aspect: zebrafish anatomy

Genes expressed here (11):
- csf3r (colony stimulating factor 3 receptor): (Larval:Day 6, RNA in situ) PMID:19139076
- dhx58 (DExH-box helicase 58): (Juvenile:Days 45-89, RT-PCR) PMID:35982787
- elovl4a (ELOVL fatty acid elongase 4a): (Adult, RT-PCR) PMID:20601113
- elovl4b (ELOVL fatty acid elongase 4b): (Adult, RT-PCR) PMID:20601113
- hsd11b2 (hydroxysteroid 11-beta dehydrogenase 2): (Adult, RT-PCR) PMID:23042946
- mrap2a (melanocortin 2 receptor accessory protein 2a): (Adult, RT-PCR) PMID:20138960
- mrap2b (melanocortin 2 receptor accessory protein 2b): (Adult, RT-PCR) PMID:20138960
- nr3c1 (nuclear receptor subfamily 3, group C, member 1 (glucocorticoid receptor)): (Larval:Day 6, RNA in situ) PMID:24796658
- slc6a4a (solute carrier family 6 member 4a): (Adult, RT-PCR) PMID:38416162
- slc6a4b (solute carrier family 6 member 4b): (Adult, RT-PCR) PMID:38416162
- tjp3 (tight junction protein 3): (Larval:Day 6, immunohistochemistry) PMID:18275946

Identifier: ZFA:0001293
Synonyms: posterior kidneys
Parent terms: is a anatomical entity; is a compound organ; part of kidney
